Relations of Homo sapiens FANCD2 in curated interaction databases, through Pathway Commons

FANCD2 interacts with A2M (BioGRID) [PMID 31180492]; ABCA13 (BioGRID) [PMID 31180492]; ABCB6 (BioGRID) [PMID 22258451]; ACP3 (BioGRID) [PMID 28675297]; ACTB (BioGRID) [PMID 31180492]; ACTBL2 (BioGRID) [PMID 31180492]; ACTG1 (BioGRID) [PMID 31180492]; ACTG2 (BioGRID) [PMID 31180492]; ACTL6A (BioGRID) [PMID 31180492]; ACTN4 (BioGRID) [PMID 31180492]; ACTR2 (BioGRID) [PMID 31180492]; ADAR (BioGRID) [PMID 31180492]; ADCK2 (IntAct/BioGRID) [PMID 32707033]; ADNP (BioGRID) [PMID 31180492]; AHCY (BioGRID) [PMID 31180492]; AHNAK (BioGRID) [PMID 31180492]; AHSG (BioGRID) [PMID 31180492]; AKT1 (BioGRID) [PMID 27097374]; ALDH18A1 (BioGRID) [PMID 31180492]; ALDH2 (BioGRID) [PMID 31180492]; ALDH3A1 (BioGRID) [PMID 31180492]; ALDH3A2 (IntAct/BioGRID) [PMID 26186194, 28514442, 33961781]; ALDOA (BioGRID) [PMID 31180492]; ALYREF (BioGRID) [PMID 31180492]; ANLN (BioGRID) [PMID 31586073].
FANCD2 interacts with ANXA1 (BioGRID) [PMID 31180492]; ANXA2 (BioGRID) [PMID 31180492]; API5 (BioGRID) [PMID 31180492]; APLNR (BioGRID) [PMID 33961781]; APOA1 (BioGRID) [PMID 31180492]; APOA2 (BioGRID) [PMID 31180492]; APOB (BioGRID) [PMID 31180492]; APOO (BioGRID) [PMID 32877691]; AQP3 (BioGRID) [PMID 33961781]; ARG1 (BioGRID) [PMID 31180492]; ARPC2 (BioGRID) [PMID 31180492]; ARPC4 (BioGRID) [PMID 31180492]; ARPC5L (BioGRID) [PMID 31180492]; ATAD2 (BioGRID) [PMID 31180492]; ATAD3A (BioGRID) [PMID 31180492]; ATAD5 (BioGRID) [PMID 31180492]; ATF1 (BioGRID) [PMID 31180492]; ATM (BioGRID/HPRD) [PMID 12086603, 12607005, 14499622]; ATP2A2 (BioGRID) [PMID 31180492]; ATP5F1A (BioGRID) [PMID 28687786, 31180492]; ATP5F1B (BioGRID) [PMID 31180492]; ATR (DIP/BioGRID) [PMID 14988723, 16943440, 22258451, 24005329]; ATRX (BioGRID) [PMID 31180492, 31628488]; AZGP1 (BioGRID) [PMID 31180492]; BAG2 (BioGRID) [PMID 31180492].
FANCD2 interacts with BAG6 (IntAct/BioGRID) [PMID 26496610]; BARD1 (BioGRID) [PMID 31180492]; BAZ1B (BioGRID) [PMID 31180492]; BCLAF1 (BioGRID) [PMID 31180492]; BIRC3 (BioGRID) [PMID 30948266]; BLM (BioGRID/HPRD) [PMID 15257300, 25135477, 31180492]; BLMH (BioGRID) [PMID 31180492]; BRCA1 (BIND/IntAct/BioGRID/HPRD) [PMID 11239454, 12239151, 12887909, 14499622, 25652403, 29656893 and 1 more]; BRCA2 (BIND/IntAct/BioGRID/HPRD) [PMID 15115758, 15199141, 18212739, 18263878, 19861535, 20450923 and 2 more]; BRD4 (BioGRID) [PMID 32416067]; BRIP1 (BioGRID) [PMID 25070891, 26336824, 31180492]; BRIX1 (BioGRID) [PMID 31180492]; BSG (BioGRID) [PMID 33961781]; BTNL9 (BioGRID) [PMID 33961781]; C3 (BioGRID) [PMID 31180492]; C4A (BioGRID) [PMID 31180492]; C4B (BioGRID) [PMID 31180492]; C4B_2 (BioGRID) [PMID 31180492]; C5AR1 (BioGRID) [PMID 33961781]; CA14 (BioGRID) [PMID 26186194, 33961781]; CALML5 (BioGRID) [PMID 31180492]; CANX (BioGRID) [PMID 31180492]; CAPZA2 (BioGRID) [PMID 31180492]; CAPZB (BioGRID) [PMID 31180492]; CASP14 (BioGRID) [PMID 31180492].
FANCD2 interacts with CAT (BioGRID) [PMID 31180492]; CAV1 (BioGRID) [PMID 31180492]; CAVIN1 (BioGRID) [PMID 31180492]; CBX1 (BioGRID) [PMID 31180492]; CBX3 (BioGRID) [PMID 31180492]; CCAR1 (BioGRID) [PMID 31180492]; CCAR2 (BioGRID) [PMID 31180492]; CCDC6 (BioGRID) [PMID 32062451]; CCDC86 (BioGRID) [PMID 31180492]; CCND1 (BioGRID) [PMID 21654808]; CCNF (BioGRID) [PMID 36114006]; CCT3 (BioGRID) [PMID 31180492]; CD40 (BioGRID) [PMID 33961781]; CD70 (BioGRID) [PMID 33961781]; CDC42 (IntAct/BioGRID) [PMID 26496610, 31871319]; CDC5L (IntAct/BioGRID) [PMID 20467437, 31180492]; CDCA5 (BioGRID) [PMID 31180492]; CDK20 (IntAct/BioGRID) [PMID 23602568]; CDSN (BioGRID) [PMID 31180492]; CEBPD (IntAct/DIP/BioGRID) [PMID 20805509]; CEBPZ (BioGRID) [PMID 31180492]; CENPB (BioGRID) [PMID 31180492]; CENPS (BioGRID) [PMID 31180492]; CFL1 (BioGRID) [PMID 31180492]; CHAF1A (BioGRID) [PMID 31180492].
FANCD2 interacts with CHAF1B (BioGRID) [PMID 31180492]; CHCHD3 (BioGRID) [PMID 31180492]; CHD4 (BioGRID) [PMID 31180492]; CHEK1 (BioGRID) [PMID 19861535]; CHTOP (BioGRID) [PMID 31180492]; CKAP2 (BioGRID) [PMID 31180492]; CKAP4 (BioGRID) [PMID 31180492]; CLEC16A (BioGRID) [PMID 36538041]; CLIC1 (BioGRID) [PMID 31180492]; CLTC (BioGRID) [PMID 31180492]; CLU (BioGRID) [PMID 31180492]; CMKLR1 (BioGRID) [PMID 33961781]; CMTM8 (BioGRID) [PMID 33961781]; CNR2 (IntAct/BioGRID) [PMID 31616248]; CNTROB (IntAct/BioGRID) [PMID 26496610]; COMTD1 (BioGRID) [PMID 33961781]; CORO1C (BioGRID) [PMID 31180492]; COX4I1 (BioGRID) [PMID 31180492]; CPSF1 (BioGRID) [PMID 31180492]; CSTA (BioGRID) [PMID 31180492]; CSTF2 (BioGRID) [PMID 31180492]; CTBP1 (BioGRID) [PMID 23303816]; CTSD (BioGRID) [PMID 31180492]; CUL3 (BioGRID) [PMID 35563538]; DCD (BioGRID) [PMID 31180492].
FANCD2 interacts with DCLRE1A (BioGRID) [PMID 31180492]; DCLRE1B (BioGRID) [PMID 18469862]; DCP2 (BioGRID) [PMID 24778252]; DDB1 (BioGRID) [PMID 31180492]; DDOST (BioGRID) [PMID 31180492]; DDX17 (BioGRID) [PMID 31180492]; DDX18 (BioGRID) [PMID 31180492]; DDX21 (BioGRID) [PMID 31180492]; DDX23 (BioGRID) [PMID 31180492]; DDX27 (BioGRID) [PMID 31180492]; DDX39A (BioGRID) [PMID 31180492]; DDX39B (BioGRID) [PMID 31180492]; DDX3X (BioGRID) [PMID 31180492]; DDX47 (BioGRID) [PMID 31180492]; DDX5 (BioGRID) [PMID 31180492]; DDX50 (BioGRID) [PMID 31180492]; DHX15 (BioGRID) [PMID 31180492]; DHX9 (BioGRID) [PMID 31180492]; DIDO1 (BioGRID) [PMID 31180492]; DKC1 (BioGRID) [PMID 31180492]; DLST (BioGRID) [PMID 31180492]; DNA2 (BioGRID) [PMID 22987153]; DNM1 (BioGRID) [PMID 22863883]; DRD2 (BioGRID) [PMID 33961781]; DSC1 (BioGRID) [PMID 31180492].
FANCD2 interacts with DSG1 (BioGRID) [PMID 31180492]; DSP (BioGRID) [PMID 31180492]; E2F4 (BIND) [PMID 11799066]; EEF1D (BioGRID) [PMID 31180492]; EEF1G (BioGRID) [PMID 31180492]; EEF2 (BioGRID) [PMID 31180492]; EFNB1 (BioGRID) [PMID 33961781]; EFTUD2 (BioGRID) [PMID 31180492]; EGFR (IntAct/BioGRID) [PMID 35384245]; EIF4A1 (BioGRID) [PMID 31180492]; EIF4A3 (BioGRID) [PMID 31180492]; EIF6 (BioGRID) [PMID 31180492]; ELAVL1 (BioGRID) [PMID 19322201, 31180492]; ELK1 (IntAct/BioGRID) [PMID 31980649]; EMC2 (IntAct/BioGRID) [PMID 26496610]; EMD (BioGRID) [PMID 31180492]; ENO1 (BioGRID) [PMID 31180492]; EPHA2 (IntAct/BioGRID) [PMID 26496610]; EPPK1 (BioGRID) [PMID 31180492]; ERCC4 (BioGRID) [PMID 24794430, 31180492]; ERH (BioGRID) [PMID 31180492]; ERLIN1 (BioGRID) [PMID 31180492]; ERLIN2 (BioGRID) [PMID 31180492]; ETAA1 (BioGRID) [PMID 27723720]; EVPL (BioGRID) [PMID 31180492].
FANCD2 interacts with EXOSC2 (BioGRID) [PMID 31180492]; EZR (BioGRID) [PMID 31180492]; F2RL1 (BioGRID) [PMID 33961781]; FAAP100 (BioGRID) [PMID 31180492]; FAAP20 (IntAct/DIP) [PMID 22266823]; FABP5 (BioGRID) [PMID 31180492]; FAM174A (BioGRID) [PMID 33961781]; FAN1 (BioGRID) [PMID 20603015, 20603016, 20603073, 24794430, 25135477, 29051491 and 1 more]; FANCA (DIP/BioGRID) [PMID 22266823, 23303816, 31180492, 31980815]; FANCB (BioGRID) [PMID 31180492]; FANCC (BioGRID/HPRD) [PMID 11751423, 16127171, 23303816]; FANCE (IntAct/BioGRID/HPRD) [PMID 12093742, 12649160, 15115758, 16127171, 16513431, 17308347 and 4 more]; FANCF (BioGRID) [PMID 31180492]; FANCG (IntAct/BioGRID) [PMID 18212739, 31180492]; FANCI (IntAct/DIP/BioGRID/HPRD) [PMID 17460694, 18931676, 19561358, 20603015, 21719678, 22855611 and 18 more]; FANCL (BioGRID) [PMID 21775430, 24623813, 25489943, 27986371, 28162934, 30335751 and 7 more]; FANCM (BioGRID) [PMID 31180492]; FBL (BioGRID) [PMID 31180492]; FGA (BioGRID) [PMID 31180492]; FLNA (BioGRID) [PMID 31180492]; FLNB (BioGRID) [PMID 31180492]; FLOT1 (BioGRID) [PMID 31180492]; FLOT2 (BioGRID) [PMID 31180492]; FMR1 (BioGRID) [PMID 31180492]; FN1 (BioGRID) [PMID 31180492].
FANCD2 interacts with FOLR1 (BioGRID) [PMID 31180492]; FOXO3 (BioGRID) [PMID 20040763]; FPR1 (BioGRID) [PMID 33961781]; FSCN1 (IntAct) [PMID 20603015]; FUBP3 (BioGRID) [PMID 31180492]; FUS (BioGRID) [PMID 31180492]; FZR1 (BioGRID) [PMID 22854063]; G3BP1 (BioGRID) [PMID 31180492]; GANAB (BioGRID) [PMID 31180492]; GAPDH (BioGRID) [PMID 31180492]; GAR1 (BioGRID) [PMID 31180492]; GATAD2B (BioGRID) [PMID 31180492]; GC (BioGRID) [PMID 31180492]; GGCT (BioGRID) [PMID 31180492]; GLUL (BioGRID) [PMID 31180492]; GNAI2 (BioGRID) [PMID 31180492]; GNAS (BioGRID) [PMID 31180492]; GNB4 (BioGRID) [PMID 31180492]; GNL3 (BioGRID) [PMID 31180492]; GPR17 (BioGRID) [PMID 33961781]; GPR182 (BioGRID) [PMID 33961781]; GPR45 (BioGRID) [PMID 33961781]; GPR55 (BioGRID) [PMID 33961781]; GPR84 (BioGRID) [PMID 33961781]; GSDMA (BioGRID) [PMID 31180492].
FANCD2 interacts with GTF2I (BioGRID) [PMID 31180492]; GTPBP4 (BioGRID) [PMID 31180492]; GZMH (BioGRID) [PMID 33961781]; H1-0 (BioGRID) [PMID 31180492]; H1-10 (BioGRID) [PMID 31180492]; H1-2 (BioGRID) [PMID 31180492]; H1-4 (BioGRID) [PMID 31180492]; H1-5 (BioGRID) [PMID 31180492]; H2AC1 (BioGRID) [PMID 31180492]; H2AC14 (BioGRID) [PMID 31180492]; H2AC21 (BioGRID) [PMID 31180492]; H2AC4 (BioGRID) [PMID 22828868]; H2AC6 (BioGRID) [PMID 31180492]; H2AC7 (BioGRID) [PMID 31180492]; H2AC8 (BioGRID) [PMID 22828868]; H2AX (IntAct/BioGRID) [PMID 17304220, 19609304, 31180492]; H2AZ2 (BioGRID) [PMID 31180492]; H2BC11 (BioGRID) [PMID 31180492]; H2BC12 (BioGRID) [PMID 31180492]; H2BC12L (BioGRID) [PMID 31180492]; H2BC13 (BioGRID) [PMID 31180492]; H2BC15 (BioGRID) [PMID 31180492]; H2BC19P (BioGRID) [PMID 31180492]; H2BC26 (BioGRID) [PMID 31180492]; H2BC3 (BioGRID) [PMID 22828868].
FANCD2 interacts with H2BC5 (BioGRID) [PMID 31180492]; H3-3A (BioGRID) [PMID 31180492]; H3-3B (BioGRID) [PMID 31180492]; H3-7 (BioGRID) [PMID 31180492]; H3C1 (BioGRID) [PMID 22828868, 29760279]; H3C10 (BioGRID) [PMID 22828868, 29760279]; H3C11 (BioGRID) [PMID 22828868, 29760279]; H3C12 (BioGRID) [PMID 22828868, 29760279]; H3C13 (BioGRID) [PMID 31180492]; H3C14 (BioGRID) [PMID 31180492]; H3C15 (BioGRID) [PMID 31180492]; H3C2 (BioGRID) [PMID 22828868, 29760279]; H3C3 (BioGRID) [PMID 22828868, 29760279]; H3C4 (BioGRID) [PMID 22828868, 29760279]; H3C6 (BioGRID) [PMID 22828868, 29760279]; H3C7 (BioGRID) [PMID 22828868, 29760279]; H3C8 (BioGRID) [PMID 22828868, 29760279]; H4C1 (BioGRID) [PMID 22828868, 31180492]; H4C11 (BioGRID) [PMID 22828868, 31180492]; H4C12 (BioGRID) [PMID 22828868, 31180492]; H4C13 (BioGRID) [PMID 22828868, 31180492]; H4C14 (BioGRID) [PMID 22828868, 31180492]; H4C15 (BioGRID) [PMID 22828868, 31180492]; H4C16 (BioGRID) [PMID 22828868, 31180492]; H4C2 (BioGRID) [PMID 22828868, 31180492].
FANCD2 interacts with H4C3 (BioGRID) [PMID 22828868, 31180492]; H4C4 (BioGRID) [PMID 22828868, 31180492]; H4C5 (BioGRID) [PMID 22828868, 31180492]; H4C6 (BioGRID) [PMID 22828868, 31180492]; H4C8 (BioGRID) [PMID 22828868, 31180492]; H4C9 (BioGRID) [PMID 22828868, 31180492]; HACD3 (BioGRID) [PMID 31180492]; HADHB (BioGRID) [PMID 31180492]; HBA1 (BioGRID) [PMID 31180492]; HBA2 (BioGRID) [PMID 31180492]; HBB (BioGRID) [PMID 31180492]; HCFC1 (BioGRID) [PMID 31180492]; HDAC1 (IntAct/BioGRID) [PMID 31180492, 31980649]; HEATR1 (BioGRID) [PMID 31180492]; HELQ (IntAct/DIP/BioGRID) [PMID 24005329]; HLA-A (BioGRID) [PMID 31180492]; HLA-B (BioGRID) [PMID 33961781]; HLA-C (BioGRID) [PMID 33961781]; HLA-DQB1 (BioGRID) [PMID 33961781]; HMG20A (BioGRID) [PMID 31180492]; HMGA1 (BioGRID) [PMID 31180492]; HMGN1 (BioGRID) [PMID 31180492]; HMGN2 (BioGRID) [PMID 31180492]; HMGN4 (BioGRID) [PMID 31180492]; HNRNPA0 (BioGRID) [PMID 31180492].
FANCD2 interacts with HNRNPA1 (BioGRID) [PMID 31180492]; HNRNPA2B1 (BioGRID) [PMID 31180492]; HNRNPA3 (BioGRID) [PMID 31180492]; HNRNPAB (BioGRID) [PMID 31180492]; HNRNPC (BioGRID) [PMID 31180492]; HNRNPCL1 (BioGRID) [PMID 31180492]; HNRNPD (IntAct/BioGRID) [PMID 26496610, 31180492]; HNRNPDL (BioGRID) [PMID 31180492]; HNRNPF (BioGRID) [PMID 31180492]; HNRNPH1 (BioGRID) [PMID 31180492]; HNRNPH3 (BioGRID) [PMID 31180492]; HNRNPK (BioGRID) [PMID 31180492]; HNRNPL (BioGRID) [PMID 31180492]; HNRNPM (BioGRID) [PMID 31180492]; HNRNPR (BioGRID) [PMID 31180492]; HNRNPU (BioGRID) [PMID 31180492]; HNRNPUL1 (BioGRID) [PMID 31180492]; HNRNPUL2 (BioGRID) [PMID 31180492]; HOXA3 (BioGRID) [PMID 31180492]; HP (BioGRID) [PMID 31180492]; HP1BP3 (BioGRID) [PMID 31180492]; HSP90AA1 (BioGRID) [PMID 31180492]; HSP90AB1 (BioGRID) [PMID 31180492]; HSP90B1 (BioGRID) [PMID 31180492]; HSPA1A (BioGRID) [PMID 31180492].
FANCD2 interacts with HSPA1B (BioGRID) [PMID 31180492]; HSPA5 (BioGRID) [PMID 31180492]; HSPA6 (BioGRID) [PMID 31180492]; HSPA7 (BioGRID) [PMID 31180492]; HSPA8 (BioGRID) [PMID 31180492]; HSPA9 (BioGRID) [PMID 31180492]; HSPB1 (BioGRID) [PMID 31180492]; HSPD1 (BioGRID) [PMID 31180492]; IGF1R (IntAct/BioGRID) [PMID 35384245]; IGF2BP3 (BioGRID) [PMID 31180492]; IGKV2-30 (BioGRID) [PMID 31180492]; IGKV4-1 (BioGRID) [PMID 31180492]; IGLC2 (BioGRID) [PMID 31180492]; IGLC3 (BioGRID) [PMID 31180492]; IGLL5 (BioGRID) [PMID 31180492]; IGLV1-44 (BioGRID) [PMID 31180492]; IGLV1-51 (BioGRID) [PMID 31180492]; ILF2 (BioGRID) [PMID 31180492]; ILF3 (BioGRID) [PMID 31180492]; ILVBL (BioGRID) [PMID 33961781]; IMMT (BioGRID) [PMID 31180492]; INTS1 (BioGRID) [PMID 31180492]; IPO4 (IntAct/DIP/BioGRID) [PMID 20805509]; IRF2BPL (BioGRID) [PMID 22863883]; IRF7 (BioGRID) [PMID 35792897].
FANCD2 interacts with ITGB3BP (IntAct/BioGRID) [PMID 26496610]; ITPR1 (BioGRID) [PMID 31180492]; ITPR3 (BioGRID) [PMID 31180492]; ITPRID2 (BioGRID) [PMID 31180492]; IVL (BioGRID) [PMID 31180492]; JRKL (IntAct/BioGRID) [PMID 26496610]; JUNB (BioGRID) [PMID 31180492]; JUP (BioGRID) [PMID 31180492]; KAT5 (BioGRID) [PMID 18263878]; KDM1A (BioGRID) [PMID 31180492]; KDM5A (BioGRID) [PMID 31180492]; KHDRBS1 (BioGRID) [PMID 31180492]; KHSRP (BioGRID) [PMID 31180492]; KIF22 (BioGRID) [PMID 31180492]; KLK7 (BioGRID) [PMID 31180492]; KPNA1 (BioGRID) [PMID 26344197]; KPNB1 (BioGRID) [PMID 31180492]; KPRP (BioGRID) [PMID 31180492]; KRR1 (BioGRID) [PMID 31180492]; KRT1 (BioGRID) [PMID 31180492]; KRT17 (BioGRID) [PMID 31180492]; KRT18 (BioGRID) [PMID 31180492]; KRT2 (BioGRID) [PMID 31180492]; KRT6B (BioGRID) [PMID 31180492]; KRT87P (BioGRID) [PMID 31180492].
FANCD2 interacts with LAMB1 (BioGRID) [PMID 31180492]; LAMB2 (BioGRID) [PMID 24658369]; LCN1 (BioGRID) [PMID 31180492]; LDHA (BioGRID) [PMID 31180492]; LDHB (BioGRID) [PMID 31180492]; LGALS7 (BioGRID) [PMID 31180492]; LGALS7B (BioGRID) [PMID 31180492]; LMBR1L (BioGRID) [PMID 31073040]; LMNA (BioGRID) [PMID 31180492]; LMNB1 (BioGRID) [PMID 31180492]; LMNB2 (BioGRID) [PMID 31180492]; LMO7 (BioGRID) [PMID 31180492]; LPAR4 (IntAct/BioGRID) [PMID 28514442]; LRIF1 (BioGRID) [PMID 31180492]; LRPPRC (BioGRID) [PMID 31180492]; LRRC59 (BioGRID) [PMID 31180492]; LTF (BioGRID) [PMID 31180492]; LYAR (BioGRID) [PMID 31180492]; LYZ (BioGRID) [PMID 31180492]; MACROH2A1 (BioGRID) [PMID 31180492]; MAFK (BioGRID) [PMID 31180492]; MAGOH (BioGRID) [PMID 31180492]; MAGOHB (BioGRID) [PMID 31180492]; MATR3 (BioGRID) [PMID 31180492]; MCM2 (BioGRID) [PMID 23993743, 24658369, 31180492].
FANCD2 interacts with MCM3 (BioGRID) [PMID 23993743, 24658369, 31180492]; MCM4 (BioGRID) [PMID 23993743, 24658369]; MCM5 (BioGRID) [PMID 23993743, 31180492]; MCM6 (BioGRID) [PMID 23993743]; MCM7 (BioGRID) [PMID 23993743]; MDC1 (IntAct/BioGRID/HPRD) [PMID 12607005, 29656893, 31180492]; MDH2 (BioGRID) [PMID 31180492]; MEN1 (IntAct/BioGRID/HPRD) [PMID 12874027]; MFSD4A (BioGRID) [PMID 33961781]; MGARP (BioGRID) [PMID 33961781]; MISP (BioGRID) [PMID 31180492]; MKI67 (BioGRID) [PMID 31180492]; MLH1 (BioGRID) [PMID 21865299, 34469738]; MRE11 (IntAct/BioGRID/HPRD) [PMID 12447395, 12607005, 19609304, 31180492, 35831314]; MSH2 (BioGRID) [PMID 21865299]; MT-CO2 (BioGRID) [PMID 31180492]; MTA2 (BioGRID) [PMID 31180492]; MTCH2 (BioGRID) [PMID 31180492]; MTREX (BioGRID) [PMID 31180492]; MVP (BioGRID) [PMID 31180492]; MYBBP1A (BioGRID) [PMID 31180492]; MYC (IntAct/BioGRID) [PMID 17314511, 24658369]; MYH14 (BioGRID) [PMID 31180492]; MYH9 (BioGRID) [PMID 31180492]; MYL6 (BioGRID) [PMID 31180492].
FANCD2 interacts with NACA (BioGRID) [PMID 31180492]; NAT10 (BioGRID) [PMID 31180492]; NBN (IntAct/BioGRID/HPRD) [PMID 12447395, 12607005, 19609304, 31180492, 35831314]; NCCRP1 (BioGRID) [PMID 31180492]; NCL (BioGRID) [PMID 31180492]; NCOA5 (BioGRID) [PMID 31180492]; NDUFS1 (BioGRID) [PMID 31180492]; NDUFS2 (BioGRID) [PMID 31180492]; NDUFV3 (BioGRID) [PMID 31180492]; NEFM (BioGRID) [PMID 31180492]; NEUROG1 (BioGRID) [PMID 31180492]; NIPBL (BioGRID) [PMID 31180492]; NME1 (BioGRID) [PMID 31180492]; NNT (BioGRID) [PMID 31180492]; NOC3L (BioGRID) [PMID 31180492]; NOL6 (BioGRID) [PMID 31180492]; NOLC1 (BioGRID) [PMID 31180492]; NONO (BioGRID) [PMID 31180492]; NOP2 (BioGRID) [PMID 31180492]; NOP56 (BioGRID) [PMID 31180492]; NOP58 (BioGRID) [PMID 31180492]; NPM1 (BioGRID) [PMID 31180492]; NPTN (BioGRID) [PMID 33961781]; NR2F2 (BioGRID) [PMID 31633027]; NSMCE3 (BioGRID) [PMID 31180492].
FANCD2 interacts with NTRK1 (BioGRID) [PMID 25921289]; NUDT21 (BioGRID) [PMID 31180492]; NUMA1 (BioGRID) [PMID 31180492]; NUP155 (BioGRID) [PMID 34079125]; NUP205 (BioGRID) [PMID 31180492]; NUP210 (BioGRID) [PMID 31180492]; NUP43 (BioGRID) [PMID 31180492]; NUP93 (BioGRID) [PMID 31180492]; OPALIN (BioGRID) [PMID 33961781]; OPRM1 (BioGRID) [PMID 33961781]; P2RY10 (BioGRID) [PMID 33961781]; P2RY2 (BioGRID) [PMID 33961781]; P2RY6 (IntAct/BioGRID) [PMID 30833792]; P2RY8 (BioGRID) [PMID 26186194, 33961781]; P4HB (BioGRID) [PMID 31180492]; PABPC1 (BioGRID) [PMID 31180492]; PABPN1 (BioGRID) [PMID 31180492]; PAK1 (IntAct/BioGRID) [PMID 31980649]; PARP1 (BioGRID) [PMID 31180492]; PCBP1 (BioGRID) [PMID 31180492]; PCBP2 (BioGRID) [PMID 31180492]; PCM1 (BioGRID) [PMID 32062451]; PCNA (BioGRID) [PMID 19704162, 25893307, 31180492]; PDGFRB (IntAct/BioGRID) [PMID 35384245]; PDHB (BioGRID) [PMID 31180492].
FANCD2 interacts with PDIA3 (BioGRID) [PMID 31180492]; PDIA6 (BioGRID) [PMID 31180492]; PDS5A (BioGRID) [PMID 31180492]; PDS5B (BioGRID) [PMID 31180492]; PELP1 (BioGRID) [PMID 31180492]; PES1 (BioGRID) [PMID 31180492]; PFN1 (BioGRID) [PMID 31180492]; PGAM5 (BioGRID) [PMID 31180492]; PGK1 (BioGRID) [PMID 31180492]; PHB1 (BioGRID) [PMID 31180492]; PHB2 (BioGRID) [PMID 31180492]; PIAS1 (BioGRID) [PMID 25557546]; PIAS4 (BioGRID) [PMID 25557546]; PIGR (BioGRID) [PMID 31180492]; PIGS (IntAct/BioGRID) [PMID 26496610]; PIP (BioGRID) [PMID 31180492]; PKM (BioGRID) [PMID 31180492]; PKP1 (BioGRID) [PMID 31180492]; PLEC (BioGRID) [PMID 31180492]; PLEKHA4 (BioGRID) [PMID 31091453]; PLPPR2 (BioGRID) [PMID 33961781]; PLRG1 (BioGRID) [PMID 31180492]; PLS3 (BioGRID) [PMID 31180492]; PML (BioGRID) [PMID 31180492]; PMS2 (BioGRID) [PMID 34469738].
FANCD2 interacts with PNN (BioGRID) [PMID 31180492]; POF1B (BioGRID) [PMID 31180492]; POGZ (BioGRID) [PMID 31180492]; POLH (BioGRID) [PMID 23388460]; POLN (BioGRID) [PMID 19995904, 20967207]; POLR1C (BioGRID) [PMID 31180492]; POLR2A (BioGRID) [PMID 31180492, 32398829]; POLR2B (BioGRID) [PMID 31180492]; POLR2C (BioGRID) [PMID 31180492]; POLR2E (BioGRID) [PMID 31180492]; POLR2H (BioGRID) [PMID 31180492]; POMK (IntAct/BioGRID) [PMID 32707033]; PON1 (BioGRID) [PMID 31180492]; POTEE (BioGRID) [PMID 31180492]; POU5F1 (BioGRID) [PMID 26687479]; PPIA (BioGRID) [PMID 31180492]; PPIB (BioGRID) [PMID 31180492]; PPIL1 (BioGRID) [PMID 31180492]; PPL (BioGRID) [PMID 31180492]; PPP1CA (BioGRID) [PMID 31180492]; PPP2R5A (BioGRID) [PMID 31180492]; PPP2R5C (BioGRID) [PMID 31180492]; PPP2R5D (BioGRID) [PMID 31180492]; PRDX1 (BioGRID) [PMID 31180492]; PRKDC (BioGRID) [PMID 31180492].
FANCD2 interacts with PROKR1 (BioGRID) [PMID 33961781]; PRPF19 (BioGRID) [PMID 31180492]; PRPF3 (BioGRID) [PMID 31180492]; PRPF40A (BioGRID) [PMID 31180492]; PRPF6 (BioGRID) [PMID 31180492]; PRPF8 (BioGRID) [PMID 31180492]; PSIP1 (BioGRID) [PMID 31180492]; PSMC1 (BioGRID) [PMID 31180492]; PSMC5 (BioGRID) [PMID 31180492]; PSMC6 (BioGRID) [PMID 31180492]; PSMD1 (BioGRID) [PMID 31180492]; PSMD10 (BioGRID) [PMID 31180492]; PSMD13 (BioGRID) [PMID 31180492]; PSMD14 (BioGRID) [PMID 31180492]; PSMD2 (BioGRID) [PMID 31180492]; PSTK (BioGRID) [PMID 31180492]; PTBP1 (BioGRID) [PMID 31180492]; PTGER3 (BioGRID) [PMID 26186194, 31180492]; PTGFR (BioGRID) [PMID 31180492]; PTGIS (BioGRID) [PMID 31180492]; PTH (BioGRID) [PMID 31180492]; PTH2R (BioGRID) [PMID 31180492]; PTK6 (BioGRID) [PMID 31180492]; PTMA (BioGRID) [PMID 31180492]; PTPMT1 (BioGRID) [PMID 28675297].
FANCD2 interacts with PUM3 (BioGRID) [PMID 31180492]; PVALB (BioGRID) [PMID 31180492]; PVR (BioGRID) [PMID 31180492]; PYGB (BioGRID) [PMID 31180492]; PYGM (BioGRID) [PMID 31180492]; RAB10 (BioGRID) [PMID 31180492]; RAB11A (BioGRID) [PMID 31180492]; RAB11FIP1 (BioGRID) [PMID 31180492]; RAB14 (BioGRID) [PMID 31180492]; RAB1A (BioGRID) [PMID 31180492]; RAB1B (BioGRID) [PMID 31180492]; RAB8A (BioGRID) [PMID 31180492]; RAC1 (BioGRID) [PMID 31180492]; RAC2 (BioGRID) [PMID 31180492]; RACK1 (BioGRID) [PMID 31180492]; RAD18 (BioGRID) [PMID 20967207, 21355096, 25893307]; RAD21 (BioGRID) [PMID 31180492]; RAD50 (IntAct/BioGRID/HPRD) [PMID 12607005, 19609304, 31180492, 35831314]; RAD51 (BioGRID/HPRD) [PMID 12239151, 25893307, 27694619, 30818369, 31180492]; RAD51B (DIP) [PMID 24005329]; RAD51C (DIP) [PMID 24005329]; RAD51D (DIP) [PMID 24005329]; RAF1 (IntAct/BioGRID) [PMID 31980649]; RALY (BioGRID) [PMID 31180492]; RAN (BioGRID) [PMID 31180492].
FANCD2 interacts with RANBP2 (BioGRID) [PMID 31180492]; RANGAP1 (BioGRID) [PMID 31180492]; RAP1B (BioGRID) [PMID 31180492]; RARA (BioGRID) [PMID 31180492]; RBBP4 (BioGRID) [PMID 31180492]; RBBP6 (BioGRID) [PMID 31180492]; RBBP7 (BioGRID) [PMID 31180492]; RBBP8 (BioGRID) [PMID 24556218, 24794430, 24794434, 31180492]; RBM12B (BioGRID) [PMID 31180492]; RBM14 (BioGRID) [PMID 31180492]; RBM15 (BioGRID) [PMID 31180492]; RBM3 (BioGRID) [PMID 31180492]; RBM4B (BioGRID) [PMID 31180492]; RBM8A (BioGRID) [PMID 31180492]; RBMX (BioGRID) [PMID 31180492]; RBMXL1 (BioGRID) [PMID 31180492]; RBX1 (BioGRID) [PMID 31180492]; RCC1 (BioGRID) [PMID 31180492]; RECQL4 (BioGRID) [PMID 29229926]; RECQL5 (BioGRID) [PMID 31180492]; RET (BioGRID) [PMID 32062451]; REV1 (BioGRID) [PMID 26187992]; RFC2 (BioGRID) [PMID 31180492]; RFC3 (BioGRID) [PMID 31180492]; RFC4 (BioGRID) [PMID 31180492].
FANCD2 interacts with RFC5 (BioGRID) [PMID 31180492]; RGPD4 (BioGRID) [PMID 31180492]; RICTOR (BioGRID) [PMID 35973513]; RIF1 (BioGRID) [PMID 31180492]; RMI1 (BioGRID) [PMID 31180492]; RMI2 (BioGRID) [PMID 31180492]; RPA1 (DIP/BioGRID) [PMID 24005329, 24794430]; RPA2 (BioGRID) [PMID 31180492]; RPF2 (BioGRID) [PMID 31180492]; RPIA (BioGRID) [PMID 31180492]; RPL10A (BioGRID) [PMID 31180492]; RPL11 (BioGRID) [PMID 31180492]; RPL12 (BioGRID) [PMID 31180492]; RPL13 (BioGRID) [PMID 31180492]; RPL13A (BioGRID) [PMID 31180492]; RPL14 (BioGRID) [PMID 31180492]; RPL15 (BioGRID) [PMID 31180492]; RPL17 (BioGRID) [PMID 31180492]; RPL18 (BioGRID) [PMID 31180492]; RPL18A (BioGRID) [PMID 31180492]; RPL19 (BioGRID) [PMID 31180492]; RPL21 (BioGRID) [PMID 31180492]; RPL22 (BioGRID) [PMID 31180492]; RPL23 (BioGRID) [PMID 31180492]; RPL23A (BioGRID) [PMID 31180492].
FANCD2 interacts with RPL24 (BioGRID) [PMID 31180492]; RPL26 (BioGRID) [PMID 31180492]; RPL27 (BioGRID) [PMID 31180492]; RPL28 (BioGRID) [PMID 31180492]; RPL29 (BioGRID) [PMID 31180492]; RPL3 (BioGRID) [PMID 31180492]; RPL30 (BioGRID) [PMID 31180492]; RPL31 (BioGRID) [PMID 31180492]; RPL32 (BioGRID) [PMID 31180492]; RPL35 (BioGRID) [PMID 31180492]; RPL35A (BioGRID) [PMID 31180492]; RPL36 (BioGRID) [PMID 31180492]; RPL4 (BioGRID) [PMID 31180492]; RPL5 (BioGRID) [PMID 31180492]; RPL6 (BioGRID) [PMID 31180492]; RPL7 (BioGRID) [PMID 31180492]; RPL7A (BioGRID) [PMID 31180492]; RPL8 (BioGRID) [PMID 31180492]; RPL9 (BioGRID) [PMID 31180492]; RPL9P7 (BioGRID) [PMID 31180492]; RPL9P8 (BioGRID) [PMID 31180492]; RPLP0 (BioGRID) [PMID 31180492]; RPLP2 (BioGRID) [PMID 31180492]; RPN1 (BioGRID) [PMID 31180492]; RPS10 (BioGRID) [PMID 31180492].
FANCD2 interacts with RPS11 (BioGRID) [PMID 31180492]; RPS12 (BioGRID) [PMID 31180492]; RPS13 (BioGRID) [PMID 31180492]; RPS14 (BioGRID) [PMID 31180492]; RPS15A (BioGRID) [PMID 31180492]; RPS16 (BioGRID) [PMID 31180492]; RPS17 (BioGRID) [PMID 31180492]; RPS18 (BioGRID) [PMID 31180492]; RPS19 (BioGRID) [PMID 31180492]; RPS2 (BioGRID) [PMID 31180492]; RPS20 (BioGRID) [PMID 31180492]; RPS23 (BioGRID) [PMID 31180492]; RPS24 (BioGRID) [PMID 31180492]; RPS25 (BioGRID) [PMID 31180492]; RPS26 (BioGRID) [PMID 31180492]; RPS27A (HPRD) [PMID 15694335]; RPS3 (BioGRID) [PMID 31180492]; RPS3A (BioGRID) [PMID 31180492]; RPS4X (BioGRID) [PMID 31180492]; RPS5 (BioGRID) [PMID 31180492]; RPS7 (BioGRID) [PMID 31180492]; RPS8 (BioGRID) [PMID 31180492]; RPS9 (BioGRID) [PMID 31180492]; RPSA (BioGRID) [PMID 31180492]; RRP12 (BioGRID) [PMID 31180492].
FANCD2 interacts with RRS1 (BioGRID) [PMID 31180492]; RSF1 (BioGRID) [PMID 24800743]; RSL1D1 (BioGRID) [PMID 31180492]; RUNX1 (BioGRID) [PMID 25066130]; RUNX3 (BioGRID) [PMID 25066130]; RUVBL1 (BioGRID) [PMID 31180492]; RUVBL2 (BioGRID) [PMID 31180492]; S100A7 (BioGRID) [PMID 31180492]; S100A8 (BioGRID) [PMID 31180492]; S100A9 (BioGRID) [PMID 31180492]; S1PR1 (BioGRID) [PMID 33961781]; S1PR4 (BioGRID) [PMID 33961781]; SAFB (BioGRID) [PMID 31180492]; SAFB2 (BioGRID) [PMID 31180492]; SAP18 (BioGRID) [PMID 31180492]; SARNP (BioGRID) [PMID 31180492]; SART1 (BioGRID) [PMID 31180492]; SBSN (BioGRID) [PMID 31180492]; SEMG1 (BioGRID) [PMID 31180492]; SEMG2 (BioGRID) [PMID 31180492]; SERBP1 (BioGRID) [PMID 31180492]; SERPINA1 (BioGRID) [PMID 31180492]; SERPINA12 (BioGRID) [PMID 31180492]; SERPINA3 (BioGRID) [PMID 31180492]; SERPINB12 (BioGRID) [PMID 31180492].
FANCD2 interacts with SERPINB3 (BioGRID) [PMID 31180492]; SERPINB4 (BioGRID) [PMID 31180492]; SERPINB5 (BioGRID) [PMID 31180492]; SERPINC1 (BioGRID) [PMID 31180492]; SERPINH1 (BioGRID) [PMID 31180492]; SF3A1 (BioGRID) [PMID 31180492]; SF3A3 (BioGRID) [PMID 31180492]; SF3B1 (BioGRID) [PMID 31180492]; SF3B2 (BioGRID) [PMID 31180492]; SF3B3 (BioGRID) [PMID 31180492]; SF3B6 (BioGRID) [PMID 31180492]; SFN (BioGRID) [PMID 31180492]; SFPQ (BioGRID) [PMID 31180492]; SFXN3 (BioGRID) [PMID 31180492]; SGO2 (BioGRID) [PMID 31180492]; SH3BGRL (IntAct/BioGRID) [PMID 31980649]; SHLD2 (BioGRID) [PMID 30154076]; SLC15A3 (IntAct/BioGRID) [PMID 30833792]; SLC16A11 (IntAct) [PMID 28666119]; SLC25A5 (BioGRID) [PMID 31180492]; SLC25A6 (BioGRID) [PMID 31180492]; SLTM (BioGRID) [PMID 31180492]; SLX4 (BioGRID) [PMID 21464321, 24794430]; SLX4IP (BioGRID) [PMID 31180492]; SMARCA5 (BioGRID) [PMID 31180492].
FANCD2 interacts with SMARCC2 (BioGRID) [PMID 31180492]; SMC1A (BioGRID) [PMID 31180492]; SMC1B (BioGRID) [PMID 31180492]; SMC2 (BioGRID) [PMID 31180492]; SMC3 (BioGRID) [PMID 31180492]; SMC4 (BioGRID) [PMID 31180492]; SMCHD1 (BioGRID) [PMID 31180492]; SMU1 (BioGRID) [PMID 31180492]; SNRNP200 (BioGRID) [PMID 31180492]; SNRNP27 (BioGRID) [PMID 31180492]; SNRPA (BioGRID) [PMID 31180492]; SNRPB (BioGRID) [PMID 31180492]; SNRPB2 (BioGRID) [PMID 31180492]; SNRPD1 (BioGRID) [PMID 31180492]; SNRPD2 (BioGRID) [PMID 31180492]; SNRPD3 (BioGRID) [PMID 31180492]; SNW1 (BioGRID) [PMID 31180492]; SON (BioGRID) [PMID 31180492]; SPAG5 (DIP) [PMID 20805509]; SPN (BioGRID) [PMID 33961781]; SPTA1 (BioGRID) [PMID 16889989]; SPTAN1 (BioGRID) [PMID 26297932, 31180492]; SPTBN1 (BioGRID) [PMID 31180492]; SRP14 (BioGRID) [PMID 31180492]; SRRM2 (BioGRID) [PMID 31180492].
FANCD2 interacts with SRRT (BioGRID) [PMID 31180492]; SSR1 (BioGRID) [PMID 31180492]; SSR3 (BioGRID) [PMID 31180492]; SSR4 (BioGRID) [PMID 31180492]; STAG1 (BioGRID) [PMID 31180492]; STAG2 (BioGRID) [PMID 31180492]; STAU1 (BioGRID) [PMID 30948266]; STOM (BioGRID) [PMID 31180492]; STOML2 (BioGRID) [PMID 31180492]; STYK1 (IntAct/BioGRID) [PMID 32707033]; SUMO1 (BioGRID) [PMID 31180492]; SUMO2 (BioGRID) [PMID 31180492]; SUN1 (BioGRID) [PMID 31180492]; SUPT16H (BioGRID) [PMID 31180492]; SVIL (BioGRID) [PMID 31180492]; SYNCRIP (BioGRID) [PMID 31180492]; TAF15 (BioGRID) [PMID 31180492]; TAGLN2 (BioGRID) [PMID 31180492]; TARDBP (BioGRID) [PMID 31180492]; TCOF1 (BioGRID) [PMID 31180492]; TERF1 (BioGRID) [PMID 19129235, 21314979]; TEX10 (BioGRID) [PMID 31180492]; TF (BioGRID) [PMID 31180492]; TFAM (BioGRID) [PMID 31180492]; TGM1 (BioGRID) [PMID 31180492].
FANCD2 interacts with TGM3 (BioGRID) [PMID 31180492]; THOC2 (BioGRID) [PMID 31180492]; THOC5 (BioGRID) [PMID 31180492]; THRAP3 (BioGRID) [PMID 31180492]; TLN1 (BioGRID) [PMID 31180492]; TMED10 (BioGRID) [PMID 31180492]; TMED2 (BioGRID) [PMID 31180492]; TMEM201 (BioGRID) [PMID 31180492]; TMEM43 (BioGRID) [PMID 31180492]; TMEM9 (BioGRID) [PMID 33961781]; TMPO (BioGRID) [PMID 31180492]; TMPRSS11B (BioGRID) [PMID 34709727]; TMPRSS4 (BioGRID) [PMID 34709727]; TNFRSF1A (IntAct/DIP/BioGRID/HPRD) [PMID 14743216]; TNFRSF1B (IntAct/DIP/BioGRID/HPRD) [PMID 14743216]; TNFSF13B (IntAct/BioGRID) [PMID 26186194, 30833792]; TNFSF14 (BioGRID) [PMID 33961781]; TNKS (BioGRID) [PMID 21314979]; TOP1 (BioGRID) [PMID 31180492]; TOP2A (BioGRID) [PMID 31180492]; TOP2B (BioGRID) [PMID 31180492]; TOP3A (BioGRID) [PMID 25659033, 31180492]; TOPBP1 (BioGRID) [PMID 31180492]; TPI1 (BioGRID) [PMID 31180492]; TPR (BioGRID) [PMID 31180492].
FANCD2 interacts with TPT1 (BioGRID) [PMID 31180492]; TPTE (IntAct/BioGRID) [PMID 27432908, 27880917, 28330616]; TPX2 (BioGRID) [PMID 31180492]; TRAF6 (IntAct) [PMID 14743216]; TRAIP (BioGRID) [PMID 27462463]; TREX2 (BioGRID) [PMID 31180492]; TRIM26 (DIP) [PMID 20805509]; TRIM28 (BioGRID) [PMID 29955894, 31180492]; TRIM29 (BioGRID) [PMID 31180492]; TRIM66 (BioGRID) [PMID 31753913]; TRIM67 (BioGRID) [PMID 36215168]; TUBA1C (BioGRID) [PMID 31180492]; TUBA4A (BioGRID) [PMID 31180492]; TUBB3 (BioGRID) [PMID 31180492]; TUBB4B (BioGRID) [PMID 31180492]; TUFM (BioGRID) [PMID 31180492]; TXN (BioGRID) [PMID 31180492]; UBA52 (HPRD) [PMID 15694335]; UBB (HPRD) [PMID 15694335]; UBC (BioGRID/HPRD) [PMID 15694335, 21464321, 22855611, 29463306, 31180492]; UBE2T (BioGRID) [PMID 26046368]; UBR5 (DIP/BioGRID) [PMID 20805509, 31365120]; UHRF1 (BioGRID) [PMID 30335751, 31180492]; UHRF2 (BioGRID) [PMID 27114453, 30335751]; UNC93B1 (IntAct/BioGRID) [PMID 30833792].
FANCD2 interacts with UPK2 (BioGRID) [PMID 33961781]; UQCRC1 (BioGRID) [PMID 31180492]; UQCRC2 (BioGRID) [PMID 31180492]; USP1 (BIND/BioGRID/HPRD) [PMID 15694335, 18082604, 27986371, 30456385, 31253762, 32510829 and 2 more]; USP2 (BioGRID) [PMID 32510829]; USP39 (BioGRID) [PMID 31180492]; USP7 (BioGRID) [PMID 32510829]; UTP14A (BioGRID) [PMID 31180492]; VAPA (BioGRID) [PMID 31180492]; VAPB (BioGRID) [PMID 33961781]; VCP (BioGRID) [PMID 31180492]; VDAC1 (BioGRID) [PMID 31180492]; VDAC2 (BioGRID) [PMID 31180492]; VDAC3 (BioGRID) [PMID 31180492]; VIM (BioGRID) [PMID 31180492]; VIPR1 (BioGRID) [PMID 33961781]; VIPR2 (BioGRID) [PMID 33961781]; WDR18 (BioGRID) [PMID 31180492]; WDR36 (BioGRID) [PMID 31180492]; WDR48 (BioGRID) [PMID 35831314]; XAB2 (BioGRID) [PMID 31180492]; XPO1 (DIP) [PMID 20805509]; XRCC2 (DIP) [PMID 24005329]; XRCC5 (BioGRID) [PMID 31180492]; XRCC6 (BioGRID) [PMID 31180492].
FANCD2 interacts with YBX1 (BioGRID) [PMID 31180492]; YEATS4 (IntAct/BioGRID) [PMID 26496610]; YWHAB (BioGRID) [PMID 31180492]; YWHAE (BioGRID) [PMID 31180492]; YWHAG (BioGRID) [PMID 31180492]; YWHAQ (BioGRID) [PMID 31180492]; YWHAZ (BioGRID) [PMID 31180492]; ZBTB1 (BioGRID) [PMID 31180492]; ZC3H11A (BioGRID) [PMID 31180492]; ZNF326 (BioGRID) [PMID 31180492]; ZNF488 (BioGRID) [PMID 31180492]; ZNF638 (BioGRID) [PMID 31180492]; ZRANB1 (BioGRID) [PMID 35944360].
FANCD2 is in a complex with AKT1 (CORUM) [PMID 27097374]; ATM (CORUM) [PMID 12607005]; FANCI (IntAct/CORUM) [PMID 14681455, 19965384, 24773018, 27097374, 32269332]; MDC1 (CORUM) [PMID 12607005]; MRE11 (CORUM) [PMID 12607005]; NBN (CORUM) [PMID 12607005]; PHLPP1 (CORUM) [PMID 27097374]; PHLPP2 (CORUM) [PMID 27097374]; RAD50 (CORUM) [PMID 12607005]; USP1 (CORUM) [PMID 27097374]; WDR48 (CORUM) [PMID 27097374].